# pyruvate transmembrane transporter activity

Organism: Mus musculus
Source: Gene Ontology annotations
Aspect: molecular function
Evidence codes: IDA direct assay; IEA electronic annotation; IGI genetic interaction; ISO sequence orthology; ISS sequence or structural similarity

Enables the transfer of pyruvate, 2-oxopropanoate, from one side of a membrane to the other.

Genes annotated directly (5):
- Slc16a7 (solute carrier family 16 (monocarboxylic acid transporters), member 7): enables, ISS; IEA; ISO
- Mpc1 (mitochondrial pyruvate carrier 1): contributes to, IGI with Mpc2 PMID:22628554 | enables, IDA (occurs in mitochondrial inner membrane; has target start location mitochondrial intermembrane space; has target end location mitochondrial matrix) PMID:22628554
- Mpc2 (mitochondrial pyruvate carrier 2): contributes to, IGI with Mpc1 PMID:22628554 | enables, IDA (occurs in mitochondrial inner membrane; has target start location mitochondrial intermembrane space; has target end location mitochondrial matrix) PMID:22628554
- Slc16a11 (solute carrier family 16 (monocarboxylic acid transporters), member 11): enables, ISS; ISO
- Slc16a3 (solute carrier family 16 (monocarboxylic acid transporters), member 3): enables, ISS; IEA; ISO

Identifier: GO:0050833
Parent terms: is a monocarboxylic acid transmembrane transporter activity
